granular component (GO:0001652)
Homo sapiens, miEAA, GO Annotations indirect mature

microRNAs (147):
- hsa-let-7b-5p
- hsa-miR-1-5p
- hsa-miR-10a-5p
- hsa-miR-10b-5p
- hsa-miR-124-3p
- hsa-miR-1250-3p
- hsa-miR-125a-5p
- hsa-miR-125b-5p
- hsa-miR-1296-5p
- hsa-miR-134-5p
- hsa-miR-141-5p
- hsa-miR-144-3p
- hsa-miR-149-5p
- hsa-miR-150-5p
- hsa-miR-153-5p
- hsa-miR-15b-5p
- hsa-miR-16-1-3p
- hsa-miR-181a-2-3p
- hsa-miR-182-5p
- hsa-miR-1827
- hsa-miR-184
- hsa-miR-186-5p
- hsa-miR-1910-3p
- hsa-miR-193b-3p
- hsa-miR-196a-3p
- hsa-miR-196b-5p
- hsa-miR-202-5p
- hsa-miR-203b-3p
- hsa-miR-2115-3p
- hsa-miR-218-5p
- hsa-miR-219b-5p
- hsa-miR-23b-3p
- hsa-miR-2467-3p
- hsa-miR-25-3p
- hsa-miR-2682-3p
- hsa-miR-296-3p
- hsa-miR-302a-5p
- hsa-miR-31-5p
- hsa-miR-3118
- hsa-miR-3121-3p
- hsa-miR-3150b-3p
- hsa-miR-3164
- hsa-miR-3173-3p
- hsa-miR-320a-3p
- hsa-miR-323a-3p
- hsa-miR-331-3p
- hsa-miR-335-5p
- hsa-miR-337-3p
- hsa-miR-34a-5p
- hsa-miR-3529-3p
- hsa-miR-3620-3p
- hsa-miR-3654
- hsa-miR-3671
- hsa-miR-3685
- hsa-miR-384
- hsa-miR-421
- hsa-miR-4287
- hsa-miR-4428
- hsa-miR-4436b-5p
- hsa-miR-4446-5p
- hsa-miR-4450
- hsa-miR-4468
- hsa-miR-4469
- hsa-miR-4484
- hsa-miR-452-3p
- hsa-miR-4521
- hsa-miR-4524a-3p
- hsa-miR-4535
- hsa-miR-455-3p
- hsa-miR-4680-5p
- hsa-miR-4685-3p
- hsa-miR-4691-5p
- hsa-miR-4696
- hsa-miR-4709-5p
- hsa-miR-4755-5p
- hsa-miR-4772-3p
- hsa-miR-4784
- hsa-miR-484
- hsa-miR-492
- hsa-miR-5006-3p
- hsa-miR-505-3p
- hsa-miR-5186
- hsa-miR-5197-3p
- hsa-miR-520d-5p
- hsa-miR-524-5p
- hsa-miR-548aa
- hsa-miR-548ap-3p
- hsa-miR-548as-3p
- hsa-miR-548at-3p
- hsa-miR-548ay-3p
- hsa-miR-548c-3p
- hsa-miR-548m
- hsa-miR-548t-3p
- hsa-miR-552-3p
- hsa-miR-552-5p
- hsa-miR-5696
- hsa-miR-570-3p
- hsa-miR-5707
- hsa-miR-579-3p
- hsa-miR-586
- hsa-miR-593-3p
- hsa-miR-598-3p
- hsa-miR-607
- hsa-miR-615-3p
- hsa-miR-619-5p
- hsa-miR-622
- hsa-miR-625-5p
- hsa-miR-636
- hsa-miR-646
- hsa-miR-6504-3p
- hsa-miR-6509-3p
- hsa-miR-6511a-5p
- hsa-miR-6515-3p
- hsa-miR-652-3p
- hsa-miR-659-5p
- hsa-miR-664b-3p
- hsa-miR-6719-3p
- hsa-miR-6731-3p
- hsa-miR-6749-3p
- hsa-miR-6758-5p
- hsa-miR-6778-3p
- hsa-miR-6781-3p
- hsa-miR-6784-3p
- hsa-miR-6792-3p
- hsa-miR-6809-5p
- hsa-miR-6820-3p
- hsa-miR-6856-5p
- hsa-miR-6859-3p
- hsa-miR-6861-3p
- hsa-miR-6862-3p
- hsa-miR-6865-3p
- hsa-miR-6867-3p
- hsa-miR-6888-5p
- hsa-miR-6891-5p
- hsa-miR-7-5p
- hsa-miR-7151-3p
- hsa-miR-7158-3p
- hsa-miR-8053
- hsa-miR-8087
- hsa-miR-877-3p
- hsa-miR-891b
- hsa-miR-92a-3p
- hsa-miR-92b-3p
- hsa-miR-93-3p
- hsa-miR-93-5p
- hsa-miR-940
- hsa-miR-98-5p
